Organism: Danio rerio
Source: ZFIN single-gene phenotypes, by affected structure or process
Aspect: biological process

Genes whose perturbation gives this phenotype (14):
- kremen1 (kringle containing transmembrane protein 1): (process quality) kremen1<nl10/nl10>; zf106Tg ZDB-PUB-140720-5
- sec61a1a (SEC61 translocon subunit alpha 1a): (disrupted) sec61a1a<la011479Tg/la011479Tg> ZDB-PUB-180607-7
- eif4a1a (eukaryotic translation initiation factor 4A1A): (disrupted) eif4a1a<la016053Tg/la016053Tg> ZDB-PUB-180607-7
- snrnp48 (small nuclear ribonucleoprotein 48 (U11/U12)): (disrupted) snrnp48<hg100/hg100> ZDB-PUB-180607-7
- rps20 (ribosomal protein S20): (disrupted) rps20<la029651Tg/la029651Tg> ZDB-PUB-180607-7
- hdac1 (histone deacetylase 1): (disrupted) hdac1<zf2150/zf2150> ZDB-PUB-180607-7
- pcsk5a (proprotein convertase subtilisin/kexin type 5a): (disrupted) WT + MO2-pcsk5a ZDB-PUB-101011-29; (disrupted) WT + MO1-pcsk5a ZDB-PUB-101011-29; (disrupted) WT + MO1-pcsk5a + MO4-tp53 ZDB-PUB-101011-29
- etf1b (eukaryotic translation termination factor 1b): (disrupted) etf1b<la029646Tg/la029646Tg> ZDB-PUB-180607-7
- prps1a (phosphoribosyl pyrophosphate synthetase 1A): (disrupted) prps1a<la015591Tg/la015591Tg> ZDB-PUB-180607-7
- mcm7 (minichromosome maintenance complex component 7): (disrupted) mcm7<la010422Tg/la010422Tg> ZDB-PUB-180607-7
- taf5 (TAF5 RNA polymerase II, TATA box binding protein (TBP)-associated factor): (disrupted) taf5<hg102/hg102> ZDB-PUB-180607-7
- snrnp25 (small nuclear ribonucleoprotein 25): (disrupted) snrnp25<hg99/hg99> ZDB-PUB-180607-7
- rpa1 (replication protein A1): (disrupted) rpa1<la010246Tg/la010246Tg> ZDB-PUB-180607-7
- lef1 (lymphoid enhancer binding factor 1): (disrupted) lef1<la021271Tg/la021271Tg> ZDB-PUB-180607-7

Further genes annotated to more specific terms (30):
- pcdh15a (protocadherin-related 15a)
- ndrg2 (NDRG family member 2)
- tgfb1a (transforming growth factor, beta 1a)
- cdh23 (cadherin related 23)
- sh3pxd2aa (SH3 and PX domains 2Aa)
- src (SRC proto-oncogene, non-receptor tyrosine kinase)
- ext2 (exostosin glycosyltransferase 2)
- insm1a (INSM transcriptional repressor 1a)
- aldh1l1 (aldehyde dehydrogenase 1 family, member L1)
- cacna1da (calcium voltage-gated channel subunit alpha1 Da)
- slc17a8 (solute carrier family 17 member 8)
- eya4 (EYA transcriptional coactivator and phosphatase 4)
- slc12a5b (solute carrier family 12 member 5b)
- epcam (epithelial cell adhesion molecule)
- wnk1b (WNK lysine deficient protein kinase 1b)
- lmln (leishmanolysin like peptidase)
- s1pr2 (sphingosine-1-phosphate receptor 2)
- rspo3 (R-spondin 3)
- gata4 (GATA binding protein 4)
- ildr1b (immunoglobulin like domain containing receptor 1b)
- emx2 (empty spiracles homeobox 2)
- itga8 (integrin subunit alpha 8)
- hdac3 (histone deacetylase 3)
- prnprs3 (prion protein, related sequence 3)
- fgf10a (fibroblast growth factor 10a)
- shroom3 (shroom family member 3)
- sulf1 (sulfatase 1)
- gnb1a (G protein subunit beta 1a)
- f11r.1 (F11 receptor, tandem duplicate 1)
- pho (phoenix)

Phenotype: neuromast development
The process whose specific outcome is the progression of the neuromast over time, from its formation to the mature structure. The neuromast is the sensory organ of the lateral line and is composed of a population of sensory hair cells, and nonsensory supporting cells and mantle cells. Neuromasts are located superficially on the epithelium or in lateral line canals.
Identifier: GO:0048884
Parent terms: is a sensory organ development; part of lateral line development
Child terms with annotated genes: neuromast deposition (17); neuromast hair cell differentiation (12); anterior lateral line neuromast development (1); posterior lateral line neuromast development (21)
